Organism: Mus musculus
Source: Gene Ontology annotations
Aspect: biological process
Evidence codes: IGI genetic interaction; IMP mutant phenotype; ISO sequence orthology; ISS sequence or structural similarity

Genes annotated directly (8):
- Abl2 (ABL proto-oncogene 2, non-receptor tyrosine kinase): acts upstream of or within, IGI with Nck1 (occurs in fibroblast) PMID:19414610; IGI with Cttn (occurs in fibroblast) PMID:19414610
- Cttn (cortactin): acts upstream of or within, IGI with Nck1 (occurs in fibroblast) PMID:19414610; IGI with Abl2 (occurs in fibroblast) PMID:19414610
- Myh10 (myosin, heavy polypeptide 10, non-muscle): acts upstream of or within, IMP PMID:14699073
- Nck1 (non-catalytic region of tyrosine kinase adaptor protein 1): acts upstream of or within, IGI with Abl2 PMID:19414610; IGI with Cttn PMID:19414610
- Nrp1 (neuropilin 1): acts upstream of, ISO
- Ntn1 (netrin 1): involved in, ISS; ISO
- P2ry12 (purinergic receptor P2Y, G-protein coupled 12): involved in, IMP (has input ATP; part of cellular response to ATP; has input ADP) PMID:17115040
- Shtn1 (shootin 1): involved in, ISS; ISO

GO term: substrate-dependent cell migration, cell extension
The formation of a cell surface protrusion, such as a lamellipodium or filopodium, at the leading edge of a migrating cell.
Identifier: GO:0006930
Synonyms: substrate-bound cell migration, cell extension
Parent terms: is a plasma membrane bounded cell projection assembly; part of substrate-dependent cell migration
